PMC6056925 F5
Homo sapiens, Enrichr library PFOCR Pathways 2023

Study: PMC6056925
Set type: genes read from a pathway figure of a published paper
Resource: https://pfocr.wikipathways.org/

Genes (26):
CD19, LYN, BCL10, PTPN6, YWHAG, SOST, CCR5, INPP5D, CD22, COL4A5, CD79B, HRAS, STMN1, PLCG1, HSPA8, CD79A, MMP9, HCK, VAV2, PTPN11, MAP2K1, CDK5, AKT1, SRC, RRAD,
BCR
